BIOCARTA_STRESS_PATHWAY
Rattus norvegicus, MSigDB C2, Enrichment Map gene sets

Note: members projected from human orthologs

Genes (24):
Atf1, Casp2, Chuk, Cradd, Ikbkb, Ikbkg, Jun, Map2k3, Map2k4, Map2k6, Map3k1, Map3k14, Map4k2, Mapk14, Mapk8, Nfkb1, Nfkbia, Rela, Ripk1, Tank, Tnf, Tnfrsf1a, Tradd, Traf2
